Organism: Homo sapiens
Source: Harmonizome dataset PFOCR Pathway Figure Associations 2024
Set type: pathway
Association: protein-pathway associations extracted from figures in published literature
Measurement: association by literature curation

Genes (8):
APC, CDC42, CTNNB1, DAAM1, RAC1, RHOA, ROCK2, RYK

Gene list: PMC10565042__F1
Diverse types and molecular mechanisms of the Wnt signaling pathway (Pathway Figure Optical Character Recognition, )
Study: PMC10565042
Link: https://pfocr.wikipathways.org/figures/PMC10565042__F1.html
